Phenotype: absent neuronal precursor cells
Species: Mus musculus
Database: Mouse Genome Informatics, Mammalian Phenotype annotations of single-gene genotypes
Description: absence of the neuroblast embryonic cells that develop into nerve cells or neurons
Identifier: MP:0004949
Synonyms: absent neuroblast cells; absent neuronal progenitor cells; absent NPCs
Parent terms: is a decreased neuronal precursor cell number

Genes whose perturbation gives this phenotype (2):
- Nkx2-9 (NK2 homeobox 9): Nkx2-9<tm1Hha>/Nkx2-9<tm1Hha> PMID:12571110
- Smo (smoothened, frizzled class receptor): Smo<tm1Amc>/Smo<tm1Amc> PMID:19549984
